# Stomach cell, Stomach

Organism: Mus musculus
Source: CellMarker 2.0
Tissue: Stomach
Condition: normal

Marker genes (1):
- Sox2 (SRY (sex determining region Y)-box 2): experiment (PMID 35364010)

Papers: GP2-enriched pancreatic progenitors give rise to functional beta cells in vivo and eliminate the risk of teratoma formation. Stem cell reports 2022 (PMID 35364010)
